# protein mislocalized to cytoplasm during glucose starvation

Organism: Schizosaccharomyces pombe
Source: PomBase single-locus phenotype annotations

A cell phenotype observed in the vegetative growth phase of the life cycle in which a protein that is not normally found in the cytoplasm is observed there when the cell is subject to glucose starvation.

Genes whose perturbation gives this phenotype (1):
- cwh43 (glycosylceramide biosynthesis protein): cwh43-G753R (amino_acid_mutation, Not assayed or wild type, cell growth assay) PMID:30072439

Identifier: FYPO:0006947
Synonyms: ectopic protein localization to cytoplasm during glucose starvation; protein mislocalised to cytoplasm during glucose starvation; protein mislocalized to cytoplasm during glucose depletion; protein mislocalized to cytoplasm during glucose deprivation
Parent terms: is a protein mislocalized to cytoplasm
